Transcription factor: ARNTL2 (basic helix-loop-helix ARNT like 2)
Species: Homo sapiens
Database: ChEA3 tissue library, skin
Content: genes co-expressed with the factor in samples of this tissue

Co-expressed genes (300):
ITGA6, LAMC2, GALNT3, MET, ITGA2, FAR1, CAMSAP2, MICAL2, LRRC8C, MCL1, SLC38A1, FERMT1, EHF, RBBP8, MYO1B, DSG2, NET1, CDCP1, NLRP3P1, B3GNT5, BNC1, FLNB, LAMB3, EGFR, ACTR2,
PLS1, CPD, TNFRSF10A, RASSF6, SEMA3C, AREG, NCKAP1, ANXA3, PCDHAC2, PTBP3, ERRFI1, LAMA3, ITGA3, PPP4R1, PTP4A1, VEGFA, YAP1, PAX9, ATP5MC1P6, XPOT, DDX21, TGFA, SPCS3, ARB2BP, NAA50,
CAB39, PTPN11, PKP2, GCLC, PPP4R4, MAPK6, ADAM9, ODC1, RNF145, IL1A, UNGP3, TP63, TNFRSF21, YWHAG, KRT19, CRYBG1, PROSER2, ARPP19, OR2C3, AP1S3, BZW1, JAG1, ZNF185, RP11-250H24.2, NRAS,
YWHAZ, KDM1B, GPR39, ETS1, ACSL4, EDARADD, ADAM17, SEL1L3, TCEA1, KLF7, CMTM4, DOK7, RNF128, CDH26, HBEGF, E2F7, ITGB1, ALCAM, TMOD3, CAPN2, PMEPA1, NDRG1, MAP3K9, ETF1, FGD6,
CERS6, FMNL2, ITGB6, RIOK3, TOP1, MARK1, LPAR3, ARHGEF28, RP11-456N14.6, CLCA3P, FAM120A, PTGS2, OTUD4, STK39, OXSR1, PPP3R1, NUP58, BAIAP2L1, ITGB4, UPP1, MTDH, FAM91A1, SMURF1, IQGAP1, ATP13A3,
F3, YME1L1, DST, IPO7, MYO5C, COL4A6, CDS1, PDS5A, SCYL2, RCOR1, KIF5B, PHEX, RP11-564D11.3, SPDEF, SCD, XPR1, PLXNA2, GFPT1, LMAN1, ENTPD3, YES1, C22orf23, RP11-110I1.5, CDH3, TAS2R6P,
HSP90B1, SLC25A24, RP6-191P20.3, CAV2, FAM110C, LUZP1, ESRP1, COL17A1, CSNK2A1, KLHL2, PTPRK, GPD2, TWF1, KCNQ1, RP11-666O2.4, FOXA1, AP2B1, NRIP1, WASL, CLDN12, STK17A, AC013268.3, MARCHF5, UHMK1, LRRC8A,
RAD51AP2, DAPP1, LNX2, SLFN5, WNT7A, TMED7, RPS6KA1, TRIM25, SMCO2, EPHA2, SPIRE1, PTHLH, MTSS1, MAP2K1, AL022345.7, ERO1A, SLC38A2, CELSR1, ANTXR2, SEMA4B, P2RY2, RP11-17P16.2, SYNCRIP, G0S2, VAV2,
HSPA9, CCNG2, UBE2H, RNF6, RC3H2, PLAU, ZC3H15, NAGS, PAK2, ALDH1A3, GSK3B, TSLP, MST1R, DCBLD2, MBOAT2, NKX2-8, MAN2A1, NIBAN1, SLK, TMED5, IL18R1, TES, CORO2A, SGMS2, DENND6A,
EFNB1, NKX2-1, SLC35F2, IRF6, HSPA13, DIAPH1, CEBPG, PRKCI, TBL1Y, API5, ZBTB45P2, TMED7-TICAM2, GLRX3, CEACAM6, MISP, DUSP5, EIF4G2, THEMIS3P, BHLHE40, ITCH, SRP72, AJUBA, SLC4A7, COL7A1, GNPNAT1,
DDIT4, FGFBP1, RBM27, CDH1, PAWR, ATP2A2, EIF3A, PPP2CB, PLEK2, TMEM123, SELENOI, DMRTA2, ZXDB, EXOC5, PITPNM3, S100A14, IL1RAP, AGFG1, EIF2S2, KHNYN, SOWAHC, TOM1L1, ERMP1, CDC50B, NARS1,
SLCO1B3, MIB1, AGPS, UBE2K, GJB2, FUT3, SDC1, SCOC, AHNAK2, EPB41L4B, SPINT2, MYH16, JPT2, AMMECR1, SERP1, CRYBB3, JPH1, XDH, MSN, AGPAT5, TNFRSF10B, TMEM61, ST6GALNAC1, CAPRIN2, TMPRSS4
